MP_ABNORMAL_OSTEOBLAST_CELL_NUMBER
Mus musculus, MSigDB 2026.2.Mm, Mammalian Phenotype Ontology

deviation from the average number of the skeletogenic cells that secrete osteoid, are capable of producing mineralized (hydroxyapatite) matrix, are located adjacent to or within osteoid tissue, and arise from the transformation of a preosteoblast cell

Exact source: MP:0004987

Members (77):
- Adipoq (adiponectin, C1Q and collagen domain containing)
- Akr1a1 (aldo-keto reductase family 1, member A1)
- Atp6v1h (ATPase, H+ transporting, lysosomal V1 subunit H)
- Bgn (biglycan)
- Bmal1 (basic helix-loop-helix ARNT like 1)
- Bmncr (bone marrow associated noncoding RNA)
- Clcn7 (chloride channel, voltage-sensitive 7)
- Cnn1 (calponin 1)
- Col1a1 (collagen, type I, alpha 1)
- Cthrc1 (collagen triple helix repeat containing 1)
- Dmp1 (dentin matrix protein 1)
- Dpp3 (dipeptidylpeptidase 3)
- Ebf1 (early B cell factor 1)
- Esr1 (estrogen receptor 1 (alpha))
- Esr2 (estrogen receptor 2 (beta))
- Esrra (estrogen related receptor, alpha)
- Fblim1 (filamin binding LIM protein 1)
- Fgfr1 (fibroblast growth factor receptor 1)
- Fgfr2 (fibroblast growth factor receptor 2)
- Fgfr3 (fibroblast growth factor receptor 3)
- Fos (Fos proto-oncogene, AP-1 transcription factor subunit)
- Fzd9 (frizzled class receptor 9)
- Gata1 (GATA binding protein 1)
- Gnptab (N-acetylglucosamine-1-phosphate transferase, alpha and beta subunits)
- Gt(ROSA)26Sor (gene trap ROSA 26, Philippe Soriano)
- Hivep3 (human immunodeficiency virus type I enhancer binding protein 3)
- Htr1b (5-hydroxytryptamine (serotonin) receptor 1B)
- Ibsp (integrin binding sialoprotein)
- Idh2 (isocitrate dehydrogenase 2 (NADP+), mitochondrial)
- Idua (iduronidase, alpha-L)
- Ifngr1 (interferon gamma receptor 1)
- Igf2 (insulin-like growth factor 2)
- Ihh (Indian hedgehog)
- Il6st (interleukin 6 signal transducer)
- Inpp4b (inositol polyphosphate-4-phosphatase, type II)
- Irak3 (interleukin-1 receptor-associated kinase 3)
- Irs1 (insulin receptor substrate 1)
- Islr (immunoglobulin superfamily containing leucine-rich repeat)
- Itgb1bp1 (integrin beta 1 binding protein 1)
- Jam2 (junction adhesion molecule 2)
- Kl (klotho)
- Klf10 (Kruppel-like transcription factor 10)
- Lrp5 (low density lipoprotein receptor-related protein 5)
- Mepe (matrix extracellular phosphoglycoprotein with ASARM motif (bone))
- Mia3 (MIA SH3 domain ER export factor 3)
- Mir188 (microRNA 188)
- Mmp2 (matrix metallopeptidase 2)
- Mtnr1a (melatonin receptor 1A)
- Nfe2 (nuclear factor, erythroid derived 2)
- Notch2 (notch 2)
- Notch3 (notch 3)
- Npr3 (natriuretic peptide receptor 3)
- Npy4r (neuropeptide Y receptor Y4)
- Nxn (nucleoredoxin)
- Per1 (period circadian clock 1)
- Plekhm1 (pleckstrin homology and RUN domain containing M1)
- Pparg (peroxisome proliferator activated receptor gamma)
- Pth (parathyroid hormone)
- Pthlh (parathyroid hormone-like peptide)
- Rassf2 (Ras association (RalGDS/AF-6) domain family member 2)
- Runx2 (runt related transcription factor 2)
- Runx3 (runt related transcription factor 3)
- Scube2 (signal peptide, CUB domain, EGF-like 2)
- Sh3bp2 (SH3-domain binding protein 2)
- Siglec15 (sialic acid binding Ig-like lectin 15)
- Slc30a5 (solute carrier family 30 (zinc transporter), member 5)
- Snx10 (sorting nexin 10)
- Sostdc1 (sclerostin domain containing 1)
- Sparc (secreted acidic cysteine rich glycoprotein)
- Tgfb1 (transforming growth factor, beta 1)
- Tnf (tumor necrosis factor)
- Tnfrsf11a (tumor necrosis factor receptor superfamily, member 11a, NFKB activator)
- Tnni2 (troponin I, skeletal, fast 2)
- Tob1 (transducer of ErbB-2.1)
- Vdr (vitamin D (1,25-dihydroxyvitamin D3) receptor)
- Wdr4 (WD repeat domain 4)
- Wwox (WW domain-containing oxidoreductase)
